syndromic X-linked mental retardation 35
Homo sapiens, Rat Genome Database disease ontology annotations

A syndromic X-linked intellectual disability that has material basis in mutation in the RPL10 gene on chromosome Xq28.

Identifier: DOID:0080241
Synonyms: INTELLECTUAL DEVELOPMENTAL DISORDER, X-LINKED, SYNDROMIC 35; INTELLECTUAL DISABILITY, X-LINKED, SYNDROMIC, 35; MRXS35; syndromic X-linked intellectual developmental disorder 35; syndromic X-linked intellectual disability 35
Parent terms: is a syndromic X-linked intellectual disability; is a X-linked recessive disease
Evidence codes: IAGP association of genotype and phenotype

Genes annotated directly (1):
- RPL10 (ribosomal protein L10): IAGP from ClinVar; IAGP from ClinVar PMID:18258260; IAGP from ClinVar PMID:25741868 | susceptibility, IAGP from OMIM
